microRNA set: Chromosome 2
Species: Gallus gallus
Database: miEAA, miRBase Chromosomes mature

microRNAs (111):
gga-miR-7458-3p, gga-miR-1569, gga-miR-6571-5p, gga-miR-1759-5p, gga-miR-7455-5p, gga-miR-6601-3p, gga-miR-7455-3p, gga-miR-128-2-5p, gga-miR-124c-5p, gga-miR-187-5p, gga-miR-148a-3p, gga-miR-6707-5p, gga-miR-1622, gga-miR-7459-3p, gga-miR-6710-3p, gga-miR-7461-5p, gga-miR-7459-5p, gga-miR-6554-3p, gga-miR-1768, gga-miR-6545-5p, gga-miR-1732, gga-miR-1639, gga-miR-3524b-3p, gga-miR-6698-3p, gga-miR-1650,
gga-miR-6713-3p, gga-miR-1803, gga-miR-6630-3p, gga-miR-1467-5p, gga-miR-6628-3p, gga-miR-133a-3p, gga-miR-6572-5p, gga-miR-1467-3p, gga-miR-460a-3p, gga-miR-466, gga-miR-1597-5p, gga-miR-1749-5p, gga-miR-1759-3p, gga-miR-1557, gga-miR-148a-5p, gga-miR-26a-3p, gga-miR-32-3p, gga-miR-6545-3p, gga-miR-1661, gga-miR-7457-5p, gga-miR-12239-5p, gga-miR-1607, gga-miR-6572-3p, gga-miR-133a-5p, gga-miR-7458-5p,
gga-miR-138-1-3p, gga-miR-1816, gga-miR-1597-3p, gga-miR-1796, gga-miR-1706, gga-miR-10585-3p, gga-miR-12237-3p, gga-miR-12241-3p, gga-miR-30d, gga-miR-1813, gga-miR-12238-3p, gga-miR-153-3p, gga-miR-138-5p, gga-miR-6554-5p, gga-miR-1a-2-5p, gga-miR-187-3p, gga-miR-757, gga-miR-1613, gga-miR-7457-3p, gga-miR-6562-3p, gga-miR-1747-5p, gga-miR-6562-5p, gga-miR-7461-3p, gga-miR-1747-3p, gga-miR-1685-3p,
gga-miR-1714, gga-miR-124a-5p, gga-miR-12240-5p, gga-miR-1a-3p, gga-miR-12237-5p, gga-miR-1782, gga-miR-6600-3p, gga-miR-6571-3p, gga-miR-1749-3p, gga-miR-6584-5p, gga-miR-6610-3p, gga-miR-32-5p, gga-miR-12239-3p, gga-miR-6701-3p, gga-miR-153-5p, gga-miR-26a-5p, gga-miR-12240-3p, gga-miR-196-2-3p, gga-miR-460a-5p, gga-miR-196-5p, gga-miR-124a-3p, gga-miR-489-5p, gga-miR-1723, gga-miR-1662, gga-miR-30b-5p,
gga-miR-30b-3p, gga-miR-128-3p, gga-miR-124c-3p, gga-miR-489-3p, gga-miR-7456-5p, gga-miR-1457, gga-miR-1685-5p, gga-miR-1681, gga-miR-10585-5p, gga-miR-7456-3p, gga-miR-1770
